Organism: Canis lupus familiaris
Source: Gene Ontology annotations
Aspect: biological process
Further genes annotated only to more specific terms: 603
Evidence codes: IEA electronic annotation

Genes annotated directly: involved in, IEA (13):
ADD1 BMP2 BMP7 BMPR2 CCN1 IL34 LIF PIK3CD QKI RUNX1 SFRP1 TNN ZBTB16

GO term: regulation of multicellular organismal development
Any process that modulates the frequency, rate or extent of multicellular organismal development.
Identifier: GO:2000026
Parent terms: is a regulation of developmental process; is a regulation of multicellular organismal process
Regulates: regulates multicellular organism development
Child terms with annotated genes: regulation of epithelial cell differentiation (74); regulation of skeletal muscle tissue regeneration (4); regulation of embryonic development (35); regulation of hair follicle development (8); regulation of nervous system development (166); regulation of heart growth (15); regulation of cartilage development (19); regulation of biomineral tissue development (52); regulation of vasculature development (145); regulation of bone development (3); regulation of lactation (2); regulation of hemopoiesis (173); regulation of epithelial tube formation (6); regulation of female gonad development (2)
